haltere
Drosophila melanogaster, FlyEnrichr library Anatomy GeneRIF Predicted zscore

Set type: genes predicted for the term from their co-expression with genes already linked to it

Genes (20):
ci, dally, drl, ds, ed, Egfr, en, eyg, goe, hbs, Inx2, Inx3, kkv, knk, mirr, N, noc, salm, shg, wg
